positive regulation of Schwann cell differentiation
Macaca mulatta, Gene Ontology annotations

Any process that activates or increases the frequency, rate or extent of Schwann cell differentiation.

Identifier: GO:0014040
Synonyms: up regulation of Schwann cell differentiation; up-regulation of Schwann cell differentiation; upregulation of Schwann cell differentiation
Parent terms: is a regulation of Schwann cell differentiation; is a positive regulation of glial cell differentiation
Regulates: positively regulates Schwann cell differentiation
Aspect: biological process
Evidence codes: IEA electronic annotation

Genes annotated directly (1):
- EGR2 (early growth response 2): involved in, IEA
